# TNFalpha

Organism: Homo sapiens
Source: NetPath, Enrichment Map gene sets

Genes (171):
USP11, PSMD1, MAPK1, TXLNA, SOS1, UBE2D3, DCAF7, CDC34, RNF25, MTIF2, HDAC2, RPS6KA5, JUN, ZFAND5, HDAC1, CDC37, PSMC1, RB1, UBE2I, REL, MAPK3, EP300, BTRC, SMARCC2, TNFRSF8,
TRAF5, YWHAG, GTF2I, UBE2D2, BIRC3, IKBKG, BAG4, TXN, TNF, PEG3, CDK9, ERBB3, KPNA2, BAX, TRAF6, CASP10, PKN1, FBL, CYBA, MCC, SMARCC1, GRB2, RASA3, CSNK2A1, RFFL,
ALPL, MAP2K5, COPB2, IKBKE, SRC, MAPKAPK2, AKAP8, TAB1, FOXO1, MAP3K8, FADD, NFKBIA, PAK1, PSMD12, ELP1, RPS13, FBXW11, POLR1C, PSMD3, TNFRSF1B, PRC1, FBXW7, RXRA, RPL4, NFKBIE,
DDX3X, MAPK14, PSMD2, TXNIP, RIPK3, TNFRSF11A, TRIM32, USP2, TAB3, YWHAZ, NFKBIZ, PPP1R13L, G3BP2, POLR1A, PRKCA, CREB1, CASP3, TBK1, TBKBP1, NFKB1, RPS11, NR2C2, HSPB1, STAT1, BCL2L1,
PML, ROMO1, MAP2K6, TRIB3, HEL2, PFDN2, BIRC2, RPL30, EGFR, MAP3K2, SOS2, RPL6, POLR2L, PDCD2, NSMAF, HSP90AB1, BRINP1, SKP1, JUNB, YWHAB, POLR1D, PTPN11, CREBBP, NKIRAS2, MAP3K11,
PAPOLA, FAF1, RNF11, CRADD, NUPR1, PSMD6, PSMD7, PSMD13, DPF2, SMARCE1, MCM5, NKIRAS1, BCL7A, MAPK9, YWHAQ, RPL8, SMARCA4, MAP3K5, TIFA, SUMO1, DOK1, MCM7, KPNA3, FANCD2, SEC16A,
POLR2H, TANK, PPP6C, IRS1, KPNA6, TNIP2, DIABLO, KTN1, TRAF4, RELB, GLB1, UNC5CL, LRPPRC, ITCH, CASP2, COMMD1, MAPK8, GLG1, FKBP5, ACTL6A, FLNA
